sim (single-minded)
Drosophila melanogaster, TFLink, small-scale evidence

Targets (1):
- rho (rhomboid): genetic interference [REDfly]; PMID 20965965, 23701883
